PD231773
Homo sapiens, Probes & Drugs

Targets (4):
- AMPC: biochemical pActivity 5.35
- L3MBTL1 (L3MBTL histone methyl-lysine binding protein 1): biochemical pActivity 5.45
- GAA (alpha glucosidase): biochemical pActivity 4.75
- RORC (RAR related orphan receptor C): biochemical pActivity 5.45
